Set: Vegetative_cell
Species: Homo sapiens
Database: Enrichr library Jensen TISSUES
Set type: genes or proteins expressed in a tissue or cell type
Resource: http://tissues.jensenlab.org/

Genes (115):
- CENPA (centromere protein A)
- H4C11 (H4 clustered histone 11)
- EXO1 (exonuclease 1)
- H4C14 (H4 clustered histone 14)
- SMARCA1 (SNF2 related chromatin remodeling ATPase 1)
- SMC2 (structural maintenance of chromosomes 2)
- H2AX (H2A.X variant histone)
- TOP3A (DNA topoisomerase III alpha)
- CDK1 (cyclin dependent kinase 1)
- RAD51 (RAD51 recombinase)
- GNPNAT1 (glucosamine-phosphate N-acetyltransferase 1)
- ZNF335 (zinc finger protein 335)
- SYCP1 (synaptonemal complex protein 1)
- H4C15 (H4 clustered histone 15)
- CALM3 (calmodulin 3)
- SGO2 (shugoshin 2)
- TRPC4AP (transient receptor potential cation channel subfamily C member 4 associated protein)
- MTX2 (metaxin 2)
- PCNT (pericentrin)
- H4C13 (H4 clustered histone 13)
- PYDC1 (pyrin domain containing 1)
- MSH5 (mutS homolog 5)
- NEK2 (NIMA related kinase 2)
- SYCP3 (synaptonemal complex protein 3)
- CDCA8 (cell division cycle associated 8)
- HFM1 (helicase for meiosis 1)
- H4C4 (H4 clustered histone 4)
- SMC3 (structural maintenance of chromosomes 3)
- REC114 (REC114 meiotic recombination protein)
- CDC40 (cell division cycle 40)
- PLK1 (polo like kinase 1)
- ABI3 (ABI family member 3)
- H4C6 (H4 clustered histone 6)
- MCMDC2 (minichromosome maintenance domain containing 2)
- CDC7 (cell division cycle 7)
- H4C3 (H4 clustered histone 3)
- CHEK1 (checkpoint kinase 1)
- INCENP (inner centromere protein)
- MLH1 (mutL homolog 1)
- BUB1 (BUB1 mitotic checkpoint serine/threonine kinase)
- BUB3 (BUB3 mitotic checkpoint protein)
- MTX1 (metaxin 1)
- GUSB (glucuronidase beta)
- SNAI2 (snail family transcriptional repressor 2)
- TP53BP1 (tumor protein p53 binding protein 1)
- SPO11 (SPO11 initiator of meiotic double strand breaks)
- H4C16 (H4 histone 16)
- PPP4R3A (protein phosphatase 4 regulatory subunit 3A)
- GRPEL1 (GrpE like 1, mitochondrial)
- AURKB (aurora kinase B)
- MOB4 (MOB family member 4, phocein)
- FOSB (FosB proto-oncogene, AP-1 transcription factor subunit)
- CENPE (centromere protein E)
- PVR (PVR cell adhesion molecule)
- ESPL1 (extra spindle pole bodies like 1, separase)
- LUC7L (LUC7 like)
- CDC14A (cell division cycle 14A)
- H1-0 (H1.0 linker histone)
- NFYC (nuclear transcription factor Y subunit gamma)
- SGO1 (shugoshin 1)
- MSH4 (mutS homolog 4)
- MT-TH (mitochondrially encoded tRNA histidine)
- H4C9 (H4 clustered histone 9)
- DICER1 (dicer 1, ribonuclease III)
- NFYB (nuclear transcription factor Y subunit beta)
- RCC1 (regulator of chromosome condensation 1)
- RAD52 (RAD52 DNA repair protein)
- FBXO42 (F-box protein 42)
- CALM2 (calmodulin 2)
- EP300 (EP300 lysine acetyltransferase)
- H4C5 (H4 clustered histone 5)
- NAA15 (N-alpha-acetyltransferase 15, NatA auxiliary subunit)
- PAFAH1B1 (platelet activating factor acetylhydrolase 1b regulatory subunit 1)
- HDAC3 (histone deacetylase 3)
- PPA1 (inorganic pyrophosphatase 1)
- RAD21 (RAD21 cohesin complex component)
- PSTK (phosphoseryl-tRNA kinase)
- SPC24 (SPC24 component of NDC80 kinetochore complex)
- H4C12 (H4 clustered histone 12)
- AURKA (aurora kinase A)
- CCNB1 (cyclin B1)
- RAD54B (RAD54 homolog B)
- HDAC8 (histone deacetylase 8)
- DMC1 (DNA meiotic recombinase 1)
- ATM (ATM serine/threonine kinase)
- RAD51C (RAD51 paralog C)
- H4C8 (H4 clustered histone 8)
- BUB1B (BUB1 mitotic checkpoint serine/threonine kinase B)
- ATRX (ATRX chromatin remodeler)
- CALM1 (calmodulin 1)
- PTPA (protein phosphatase 2 phosphatase activator)
- TP53 (tumor protein p53)
- MATK (megakaryocyte-associated tyrosine kinase)
- SUCLG2 (succinate-CoA ligase GDP-forming subunit beta)
- RANGAP1 (Ran GTPase activating protein 1)
- NUMA1 (nuclear mitotic apparatus protein 1)
- KBTBD8 (kelch repeat and BTB domain containing 8)
- KIF2C (kinesin family member 2C)
- H4C2 (H4 clustered histone 2)
- CHEK2 (checkpoint kinase 2)
- CDC20 (cell division cycle 20)
- PPP4R3B (protein phosphatase 4 regulatory subunit 3B)
- YME1L1 (YME1 like 1 ATPase)
- H2AC20 (H2A clustered histone 20)
- MGAM (maltase-glucoamylase)
- MUS81 (MUS81 structure-specific endonuclease subunit)
- HAUS7 (HAUS augmin like complex subunit 7)
- H2AC18 (H2A clustered histone 18)
- TRIP13 (thyroid hormone receptor interactor 13)
- H4C1 (H4 clustered histone 1)
- CEP192 (centrosomal protein 192)
- KIF11 (kinesin family member 11)
- ASPDH (aspartate dehydrogenase domain containing)
- CDC25C (cell division cycle 25C)
- GOLPH3 (golgi phosphoprotein 3)
